negative regulation of cellular response to transforming growth factor beta stimulus
Homo sapiens, Gene Ontology annotations

Any process that stops, prevents or reduces the frequency, rate or extent of cellular response to transforming growth factor beta stimulus.

Identifier: GO:1903845
Synonyms: down regulation of cellular response to TGF-beta stimulus; down regulation of cellular response to TGFbeta stimulus; down regulation of cellular response to transforming growth factor beta stimulus; down-regulation of cellular response to TGF-beta stimulus; down-regulation of cellular response to TGFbeta stimulus; down-regulation of cellular response to transforming growth factor beta stimulus
Parent terms: is a negative regulation of cellular response to growth factor stimulus; is a regulation of cellular response to transforming growth factor beta stimulus
Regulates: negatively regulates cellular response to transforming growth factor beta stimulus
Aspect: biological process
Evidence codes: IDA direct assay; IEA electronic annotation; IGI genetic interaction; IMP mutant phenotype

Genes annotated directly (14):
- CFLAR (CASP8 and FADD like apoptosis regulator): involved in, IEA
- DLX1 (distal-less homeobox 1): involved in, IMP PMID:14671321
- IL4 (interleukin 4): involved in, IDA PMID:11967989
- MIR145 (microRNA 145): involved in, IGI with TGFB1 (occurs in aortic smooth muscle cell; has input TGFB1) PMID:25323858; IGI with TGFB1 (occurs in aortic smooth muscle cell; has input TGFB1; causally upstream of negative regulation of extracellular matrix assembly) PMID:25323858
- MIR18A (microRNA 18a): involved in, IMP (has input TGFB1; occurs in mesothelial cell of pleura; part of negative regulation of epithelial to mesenchymal transition) PMID:28131417
- MIR19A (microRNA 19a): involved in, IDA (occurs in fibroblast of cardiac tissue; has input TGFB1; causally upstream of negative regulation of extracellular matrix assembly) PMID:27098600
- MIR19B1 (microRNA 19b-1): involved in, IDA (occurs in fibroblast of cardiac tissue; has input TGFB1; causally upstream of negative regulation of extracellular matrix assembly) PMID:27098600
- MIR204 (microRNA 204): involved in, IGI with SMAD4 (occurs in lens epithelial cell; has input TGFB2) PMID:23221074
- MIR29B1 (microRNA 29b-1): involved in, IGI with TGFB1 (occurs in fibroblast of the aortic adventitia; occurs in aortic smooth muscle cell) PMID:22269326
- MIR302B (microRNA 302b): involved in, IMP (has input TGFB1; part of negative regulation of epithelial to mesenchymal transition) PMID:21490602
- MIR372 (microRNA 372): involved in, IMP (has input TGFB1; part of negative regulation of epithelial to mesenchymal transition) PMID:21490602
- MIR376C (microRNA 376c): acts upstream of, IMP (occurs in trophoblast cell; has input TGFB1) PMID:23424236; IMP (occurs in trophoblast cell; has input TGFB1; causally upstream of positive regulation of cell migration) PMID:23424236
- MIRLET7B (microRNA let-7b): involved in, IMP (has input TGFB1; occurs in pulmonary artery endothelial cell; causally upstream of negative regulation of blood vessel endothelial cell migration; has input TGFB1; occurs in smooth muscle cell of the pulmonary artery) PMID:24978044
- PPARG (peroxisome proliferator activated receptor gamma): involved in, IGI with TGFB1 (occurs in smooth muscle cell of the pulmonary artery) PMID:28467929
